Organism: Homo sapiens
Source: Harmonizome dataset Pathway Commons Protein-Protein Interactions
Set type: interacting protein
Association: protein-protein associations from low-throughput or high-throughput protein-protein interaction data
Measurement: association by data aggregation

Genes (165):
AGER, ALDOC, ARAP1, ARHGAP12, ARHGAP20, ASAP1, ASAP2, BASP1, BCR, CA4, CBL, CBLB, CD2AP, CD47, CD59, CLTC, CNP, CNTN1, COX5A, COX5B, COX6A1, COX6B1, COX6C, CSK, CSRP1,
CTTN, CYC1, DIAPH1, DIRAS2, DNM1, DNM2, DNM3, DOCK4, DOCK5, DPYSL2, EGFR, ELMO2, EPB41L3, EPS15L1, ERRFI1, FAU, FBN2, FGD6, FRS2, GAB1, GAB2, GAREM1, GAREM2, GFAP, GIT1,
GNAO1, GNAZ, GNB1, GNB2, GPM6A, GRB2, HACD3, HGS, HTT, HUNK, IGF2BP1, IL1RAP, INPPL1, IRS1, IRS2, IRS4, JAK2, KHDRBS1, KIRREL1, LANCL1, MAP4K3, MAP4K5, MYCBP, NCKAP1, NDUFA13,
NDUFA9, NDUFB10, NDUFB9, NDUFS1, NDUFS3, NDUFS5, NDUFV1, NEGR1, NISCH, NOL3, NPTN, NTM, ODR4, OPCML, PIK3AP1, PIK3C2B, PIK3CA, PIK3CB, PIK3R1, PIK3R2, PIK3R3, PLCG1, PLP1, PPM1B, PPP1CA,
PPP1CC, PPP5C, PRNP, PSTPIP2, PTK2, PTPN11, PTPN12, PTPN18, PTPN6, PTPRJ, RAC1, RADIL, RBBP6, SEPTIN7, SH2D5, SH3PXD2A, SH3PXD2B, SHC1, SLAIN2, SLC25A12, SLC25A13, SLC25A5, SLC25A6, SLC6A1, SNAP25,
SNX18, SOS1, SOS2, SPINDOC, SRC, STAMBP, STX1A, STX1B, STXBP1, SYNJ1, SYP, SYT2, TAB1, TEC, THY1, TPP1, TRIM2, TSG101, TTYH2, UBC, UQCRC1, UQCRC2, UQCRH, VAV3, VDAC1,
VDAC2, VDAC3, WASL, WDR44, WDR6, WDR77, WIPF1, WIPF2, WIPF3, YWHAB, YWHAE, YWHAG, YWHAH, YWHAQ, YWHAZ

Gene set: SIRPA
signal-regulatory protein alpha. The protein encoded by this gene is a member of the signal-regulatory-protein (SIRP) family, and also belongs to the immunoglobulin superfamily. SIRP family members are receptor-type transmembrane glycoproteins known to be involved in the negative regulation of receptor tyrosine kinase-coupled signaling processes. This protein can be phosphorylated by tyrosine kinases. The phospho-tyrosine residues of this PTP have been shown to recruit SH2 domain containing tyrosine phosphatases (PTP), and serve as substrates of PTPs. This protein was found to participate in signal transduction mediated by various growth factor receptors. CD47 has been demonstrated to be a ligand for this receptor protein. This gene and its product share very high similarity with several other members of the SIRP family. These related genes are located in close proximity to each other on chromosome 20p13. Multiple alternatively spliced transcript variants have been determined for this gene. [provided by RefSeq, Jul 2008] (NCBI Entrez Gene Database, 140885)
Link: http://www.ncbi.nlm.nih.gov/gene/140885
